Organism: Homo sapiens
Source: Enrichr library Rummagene signatures
Set type: gene sets mined from supplementary tables of open-access papers
Resource: https://rummagene.com/

Labelled up (207):
ALOX5AP, ANXA1, ARHGAP9, ARID4B, ARPC3, ATP5F1E, ATP5F1EP2, ATP5MG, ATP5MGL, ATP5MK, ATP6V0E1, ATP6V1G1, B2M, BATF, BBLN, BHLHE40, BLOC1S2, CALM3, CAPZB, CD37, CD38, CD3D, CD3G, CD52, CD7,
CD96, CD99, CDKN1A, CDKN1B, CDR2, CHMP5, CIRSR, CKLF, CLDND1, CMTM7, COG3, COX14, COXFA4, CPOX, CSNK1G3, CST7, CTSC, CTSD, CTSS, CUTA, CXCR6, CYSLTR1, CYTIP, DDIT3, DDX5,
DGCR6, DGCR6L, DNAJB6, EDF1, ELF1, EML4, EVL, FBXO32, FCER1G, FCMR, FKBP1A, FKBP1C, FTH1, FTL, FURIN, FYB1, G3BP2, GABARAPL2, GADD45G, GLO1, GPR183, GPX1, GTF2H5, GZMA, GZMB,
GZMH, H1-10, H1-2, H2AC25, H2AC4, H2AC8, H2AJ, H3-3A, H3-5, HIF1A, HILPDA, HINT1, HOXB2, HSP90B1, HSP90B2P, HSPA1A, IFI27, IFI27L1, IFI27L2, ISCA1, ISCU, ITM2A, ITM2B, JUNB, KMT2E,
KRT7, LAIR1, LAIR2, LAMP1, LAPTM5, LDHB, LGALS3BP, LIMD2, MAP1LC3A, MAP1LC3B, MAP1LC3B2, MAP3K8, MCL1, MIS18BP1, MRPL10, MRPS6, MT1X, MT2A, MYL12A, MYL12B, MYL6B, NCOR2, NDFIP2, NDUFA1, NDUFB1,
NOP10, NPC2, OGA, OPTN, OSER1, PAG1, PAIP2, PDE3B, PDE4D, PFDN5, PHLDA1, PHPT1, PIK3R1, PIM2, PIM3, PPIB, PRDX5, PRR13, PSAP, PTPRC, RALA, RBM3, RBM39, REL, RELB,
RGS10, RHBDD2, RHOC, RHOF, RHOH, RNF19A, RNF213, RNF7, RPN2, RPS19, RPS19BP1, RPS26, RPS26P11, RSRC2, SBDS, SCAND1, SEC11C, SEC61G, SELENOK, SELENOM, SELENOS, SELENOW, SFXN1, SH2D1A, SH3BGRL,
SHISA5, SKP1, SLC2A14, SLC2A3, SLC5A3, SMIM3, SPNS3, SRGN, SRP14, SSR2, STAT3, STK17B, SYF2, SYTL3, TANK, TCF25, TENT5C, TERF2IP, TIPARP, TMEM167A, TMEM258, TMEM59, TMSB4X, TNFRSF14, TNIP1,
TP53INP1, UBB, UBC, UCP2, UQCR11, VAMP2, WIPF1

Set: PMC7455496-aaz7809 Table S2.xlsx-up Genes Upon coculture-TCR8 CD4
Study: PMC7455496
